Disease: cryptogenic multifocal ulcerous stenosing enteritis
Species: Homo sapiens
Database: GenCC gene-disease validity submissions
Identifier: MONDO:0018765

Genes (1):
- PLA2G4A (phospholipase A2 group IVA): supportive (autosomal recessive, Orphanet) PMID:23268370
